Pathway: Interleukin signaling pathway
Species: Rattus norvegicus
Database: PANTHER Pathway, Enrichment Map gene sets
Identifier: P00036
Note: members projected from human orthologs

Genes (78):
Rps6ka6, Il5, Araf, Mapk6, Il21, Cdkn1b, Spi1, Akt1, Nras, Mapk1, Chuk, Il11, Gsk3b, Raf1, Elk4, Il2, Il12rb2, Irs1, Elk3, Rps6ka3, Il4, Stat4, Fos, Il1a, Stat5b,
Mapk3, Il5ra, Nos3, Akt3, Il15, Spic, Il2ra, Srf, Pik3cb, Mknk2, Elk1, Foxo3, Braf, Rps6ka1, Sla2, Shc1, Il13ra2, Stat5a, Pdpk1, Il3ra, Ikbkb, Stat3, Mapkapk2, Myc, Il20ra,
Il13, Akt2, Il18, Mtor, Sos1, Irs2, Mapk15, Il4r, Il10, Stat1, Rps6ka2, Il13ra1, Il9, Cdkn1a, Il11ra1, Il23a, Il10rb, Il6, Stat2, Mknk1, Cxcr2, Il6r, Il6st, Jak3, Il7,
Stat6, Il10ra, Cxcr1
